Organism: Homo sapiens
Source: Enrichr library Rare Diseases GeneRIF ARCHS4 Predictions
Set type: genes associated with a disease
Resource: https://www.ncbi.nlm.nih.gov/gene/about-generif

Genes (200):
ABLIM3, TUBA4A, TREML3P, PROS1, TLR5, THEM5, SH3BGRL2, RIOK3, ELOVL7, ITIH3, GP1BA, TMEM140, PPBPP2, F13A1, SLFN14, DDX11L1, DDX11L2, PDE6H, ENKUR, PF4, GSTA6P, TRAPPC1, TUBB1, KIF28P, CXCR2P1,
HSD17B3, PPBP, TLR2, STX11, RGS18, ITM2B, TLR8, LSMEM1, BMP6, TREML1, RAB31, SNAP23, ITGA2B, PKHD1L1, TRBV7-5, HACD4, LILRA1, MMD, PTP4A2P2, RRM2P3, LILRB3, MAX, LIPC, CLEC1B, PRKCD,
CTSS, ARPC1B, PTCRA, E2F6P4, GLYATL1P1, CPNE5, MBNL1, RP11-142C4.4, TRIM40, STOM, GRAP2, LILRB2, MAP3K7CL, SIGLEC9, SCGB1C1, STK40, MIR1199, ASGR2, PCGF5, CFAP161, BEND2, PLEKHO1, ESAM, RP11-1180F24.1, RPL23AP7,
DDX11L16, RAB27B, SMIM5, SCGB1C2, PADI4, TBXAS1, FERMT3, NCOA4, CTSA, C2, NLRC4, RGS10, RP11-632K20.7, OST4, SMOX, AOAH, ADGRE2, DAPP1, RP11-142C4.5, CPPED1, PTPRJ, NPL, AQP10, TPP1, GFI1B,
MARCHF2, PTGS1, NCBP2L, MTPN, ANKRD55, TLR1, PF4V1, DDX11L10, CETP, NT5C3A, CHST15, CTDSPL, CD226, RAB37, MINDY1, ALOX12, TLN1, GP6, RSU1, GPSM3, LPAR5, CTD-3214H19.16, ARAP1, CMTM5, XXBAC-BPG32J3.20,
DDX11L9, PTPN18, SELP, TSPAN33, MFAP3L, FAXDC2, UBXN11, APOH, AKAP19, MBNL3, MFSD1, CABP5, LEPROT, KIF2A, WIPF1, FCER1G, H2AC6, TAGLN2, RUFY1, TMEM40, FYB1, SLA2, MOB3C, ACRBP, TNFSF4,
MPEG1, TUBA8, LIMS1, LGALS12, ARHGAP18, FO538757.2, LY6G6F, ANO6, WHAMMP2, DOK2, LYN, SKAP2, CAVIN2, STXBP2, ADGRE1, LRRC32, GNG11, CYP4F3, XK, PIK3CG, GK, FRMD3, VSIG2, RP11-578F21.9, H3C10,
NCF2, CLEC12A, ARHGAP6, PSTPIP2, TM6SF1, MPIG6B, IGF2R, P2RY12, RP3-370M22.8, TMEM91, GP9, MPP1, TMBIM1, PRKAR2B, MLH3, HGD, GGTA1P, SPX, LY6G6E, ZNF185, ADIPOR1, NAT8B, ITGB3, HLA-E, HCK

Set: Heparin induced thrombocytopenia
